# hyperkeratosis

Organism: Homo sapiens
Source: Harmonizome dataset HPO Gene-Disease Associations
Set type: phenotype
Association: gene-phenotype associations by mapping disease genes to disease phenotypes
Measurement: association by data aggregation

Hyperkeratosis is thickening of the outer layer of the skin, the stratum corneum, which is composed of large, polyhedral, plate-like envelopes filled with keratin which are the dead cells that have migrated up from the stratum granulosum. (Human Phenotype Ontology, HP_0000962)

Genes (191):
AAAS, AAGAB, ABCA12, ABCC9, ACTC1, ACTN2, ADAMTS2, AKT1, ALDH3A2, ALOX12B, ALOXE3, APCDD1, AQP5, ATL3, ATP2A2, ATP2C1, BAG3, BRAF, CARD14, CARD9, CDH3, CERS3, CLEC7A, COG6, COL14A1,
COL17A1, COL6A1, COL6A2, COL6A3, COL7A1, CRYAB, CSRP3, CSTA, CTC1, CTSC, CYP4F22, DES, DKC1, DMD, DOLK, DSC2, DSG1, DSG2, DSG4, DSP, DST, ECM1, ELOVL4, ENPP1, EXPH5,
FERMT1, FGFR2, FGFR3, FHL2, FKBP14, FKTN, FLT4, FUCA1, GATAD1, GBA1, GJA1, GJB2, GJB3, GJB4, GJB6, GLA, GMPPA, HDAC6, HLA-DRA, HPGD, HRAS, IKBKG, IL17F, IL17RA, IL1RN,
INSR, ITGB4, JUP, KITLG, KLLN, KRAS, KRT1, KRT10, KRT14, KRT16, KRT17, KRT2, KRT5, KRT6A, KRT6B, KRT6C, KRT81, KRT83, KRT86, KRT9, LAMA3, LAMA4, LAMB3, LAMC2, LDB3,
LEMD3, LIPA, LIPH, LIPN, LMNA, LORICRIN, LPAR6, MAP2K1, MAP2K2, MBTPS2, MCOLN1, MT-TS1, MVK, MYBPC3, MYH6, MYH7, MYPN, NAGA, NECTIN1, NECTIN4, NEU1, NEXN, NHP2, NIPAL4, NLRP1,
NOP10, NRAS, NSDHL, PEPD, PIGL, PIK3CA, PKP1, PLEC, PLN, PNPLA1, POMP, PRDM16, PSEN1, PSEN2, PTCH1, PTEN, RAF1, RBM20, RECQL4, RHBDF2, RIT1, RNU4ATAC, RPL21, RSPO1, RTEL1,
SAT1, SCN5A, SDHA, SDHB, SDHC, SDHD, SERPINB7, SGCD, SLCO2A1, SLURP1, SMARCAD1, SNAP29, SNRPE, SRD5A3, STAT1, STS, TAFAZZIN, TAT, TCAP, TERC, TERT, TGM1, TINF2, TMPO, TNNC1,
TNNI3, TNNT2, TP63, TPM1, TRAF3IP2, TRPV3, TTN, TXNRD2, TYR, USB1, VCL, WNT10A, WRAP53, WRN, ZMPSTE24, ZNF750

Link: http://compbio.charite.de/hpoweb/showterm?id=HP:0000962
